# FOS (Fos proto-oncogene, AP-1 transcription factor subunit)

Organism: Homo sapiens
Source: ChEA3 tissue library, lymphatic
Content: genes co-expressed with the factor in samples of this tissue

Co-expressed genes (300):
MATN2, SPINK2, IL1R1, VWA5A, IL23R, ELAPOR1, CALHM2, CD300LF, ENPP1, RARG, XCL2, FOSB, XCL1, EFHC2, CD200R1, SRGAP3, AC092566.1, TSPAN32, ZFP36L1, SCN1B, RP4-738P11.3, IPCEF1, RPL5P13, GALC, ZNF488,
EMP3, MSX2P1, IFITM2, RP1-131F15.2, CRIP1, ZFP36, KLRF2, TRDC, RP11-95M15.2, FXYD5, OR7M1P, IFITM1, CIMAP1C, SCML4, COL23A1, INPP4B, RAB37, C16orf54, TSPYL4, TSPAN2, AP000344.4, TRGC1, BCAS1, IL4I1, LIF,
CASS4, TIAM1, TNFRSF4, RAPGEF6, S100A10, GLIPR2, PRRT2, LEKR1, CTC-422A18.2, S100A4, PPP1R15A, PTGDR, TLDC2, FGF20, CALCOCO1, AC074141.1, KRT86, RP11-217O12.1, LST1, ARHGAP15, SLC5A2, RP11-167N4.4, RP3-497J21.1, PDE6G, PRR5,
GIMAP6, C11orf21, EPHA4, KCNK17, SERP2, NHERF1, KRT83, CAPG, GREM1, B3GNT7, KIT, KB-1396H2.2, KBTBD2, NCOA7, ZBTB16, ADGRD1, RTKN2, SBDSP1, CD200R1L, TTLL10, IER2, LRATD2, INPP5K, FAUP1, RP3-323K23.3,
B3GAT2, COX6A2, FLT3LG, CD47, TRGV9, RGS16, CCDC107, AMZ2P1, TPST2, PPP1R9A, FRY, RP11-204C16.4, SMAP1, ARMC2, TNFSF14, DRC2, OTUD5, AC002310.13, RP11-705C15.2, SLC61A1, NFKBIA, MARCHF6, SPTSSB, IFNL1, TCTA,
LTA4H, CBLB, CEP83, CGRRF1, SERINC1, SNAP91, NCALD, FUT7, TES, MAFF, SLC66A3, TMEM123, KRT8P3, SH2D1B, NXT1, RCBTB2, TNFSF11, STAC, EID3, FARS2, PLEKHF1, RP4-738P11.4, TRIB2, NAALADL1, EEF1DP3,
NDEL1, ACSBG1, CAPN12, CSRNP1, AMIGO2, UBAC2, SPN, KLRC4-KLRK1, TNFAIP3, WBP1LP1, IL27RA, IL17RE, ELOVL1, PLD6, ARL6IP5, TSPO, RP11-556O9.4, ARHGAP9, PLEKHN1, NOL4L, PRRG3, LMBRD1, ANXA1, RPL10P14, STK38,
KLRB1, ATP5F1EP2, SCYL3, TBR1, CYP24A1, TEC, RP4-781L3.1, STN1, ZNF81, CFAP210, RP1-22N22.1, RFESDP1, RUNX2, GPR68, LPAR6, MVB12B, RP11-561N12.5, SKP1, RP11-16E23.4, ZNF302, CTD-2184D3.1, SNAP29, MAP1LC3B, EMBP1, CDC42,
RNF146, GAB1, BTBD9, TMEM216, KLF6, SDR42E2, PYURF, RP4-801G22.3, CTC-470C15.1, REC8, ASTE1, HIF3A, TMEM229B, GOLGA6L4, KRT81, CAMK2G, RP11-51O6.1, SRRM1P3, HUS1B, HOPX, RP11-15B24.5, FAM120B, RPSA2, KCNJ2, ZNG1E,
KB-1027C11.4, CDC42P2, SLC4A10, METTL24, ZNF688, CTC-512J14.7, KLF12, MOB4, KLF11, CSF2, AP000350.10, LDOC1, CTB-102L5.4, RP11-508N12.3, SPATA4, STK26, IGLON5, MAP3K8, PIGM, MARCHF10, PRMT2, DPF3, TNFSF13B, UBB, KRT85,
EEF1A1P3, WDR83OS, CAT, RP11-863K10.4, AC009133.23, PDZK1, RP11-745O10.4, PLEKHG3, TXK, RP11-694O4.1, BCAS2P2, MLLT3, AIMP1P2, RP11-382B18.3, LRTM1, PCID2, CTAGE9, ACTG1P14, STING1, RUNDC3B, ATF7IP2, SALL4, RP11-690C23.5, RPL5P35, COL4A4,
RP11-419M24.4, PLA2G6, OR4D1, AL078584.1, LPAL2, PPIAP16, BEX4, CCR6, RPL31P33, RPL3P12, BIN2, MSX2, CUL1P1, PIGC, TBC1D31, RP11-452K12.6, CORO2A, SMIM11B, DHX35, COQ10B, NDUFA5P11, PPIAP2, IST1, CLIC3, MYOG
